Organism: Saccharomyces cerevisiae
Source: YeastEnrichr library PPI Hubs BioGRID 2018
Set type: interaction partners of the named gene

Genes (68):
- ADE3 (trifunctional formate-tetrahydrofolate ligase/methenyltetrahydrofolate cyclohydrolase/methylenetetrahydrofolate dehydrogenase ADE3)
- AEP3 (Aep3p)
- APL2 (Apl2p)
- ARB1 (ATP-binding cassette family ATPase ARB1)
- ARD1 (peptide alpha-N-acetyltransferase complex A subunit ARD1)
- ASC1 (40S ribosomal protein RACK1 ASC1)
- BFR1 (Bfr1p)
- BRE5 (Bre5p)
- CKB1 (casein kinase 2 regulatory subunit CKB1)
- COX20 (Cox20p)
- DHH1 (DExD/H-box ATP-dependent RNA helicase DHH1)
- DSN1 (MIND complex subunit DSN1)
- ESC1 (Esc1p)
- ESF1 (pre-rRNA-processing protein ESF1)
- ESP1 (separase)
- FUN12 (translation initiation factor eIF5B)
- FUN30 (DNA-dependent ATPase FUN30)
- GAR1 (H/ACA snoRNP pseudouridylase subunit GAR1)
- GIS2 (mRNA-binding translational activator GIS2)
- HEK2 (Hek2p)
- HHF1 (histone H4)
- HSP104 (chaperone ATPase HSP104)
- LSG1 (ribosome biogenesis GTPase LSG1)
- MID1 (Mid1p)
- MMS22 (Mms22p)
- NCL1 (tRNA (cytosine-C5-)-methyltransferase)
- NFI1 (SUMO ligase NFI1)
- ORC1 (origin recognition complex subunit 1)
- PAB1 (polyadenylate-binding protein)
- PAT1 (deadenylation-dependent mRNA-decapping factor PAT1)
- PIM1 (ATP-dependent Lon protease PIM1)
- PKH3 (protein kinase PKH3)
- POL12 (DNA-directed DNA polymerase alpha subunit POL12)
- PTK2 (protein kinase PTK2)
- RIO2 (protein kinase RIO2)
- RPB3 (DNA-directed RNA polymerase II core subunit RPB3)
- RPL10 (60S ribosomal protein uL16 RPL10)
- RPL16A (60S ribosomal protein uL13 RPL16A)
- RPL17A (60S ribosomal protein uL22 RPL17A)
- RPL18A (60S ribosomal protein eL18 RPL18A)
- RPL1A (60S ribosomal protein uL1 RPL1A)
- RPL27A (60S ribosomal protein eL27 RPL27A)
- RPL2A (60S ribosomal protein uL2 RPL2A)
- RPL5 (60S ribosomal protein uL18 RPL5)
- RPL6B (60S ribosomal protein eL6 RPL6B)
- RPP0 (60S ribosomal protein uL10 RPP0)
- RPP1B (ribosomal protein P1 RPP1B)
- RPS1B (40S ribosomal protein eS1 RPS1B)
- RTS1 (protein phosphatase 2A regulatory subunit RTS1)
- SAM50 (SAM complex subunit SAM50)
- SAT4 (serine/threonine protein kinase SAT4)
- SBP1 (Sbp1p)
- SCP160 (Scp160p)
- SPT16 (chromatin-remodeling protein SPT16)
- SSC1 (Hsp70 family ATPase SSC1)
- SSZ1 (ribosome-associated complex protein SSZ1)
- SUP45 (translation termination factor eRF1)
- TMA108 (Tma108p)
- TMA46 (translation machinery-associated protein TMA46)
- TOM1 (E3 ubiquitin-protein ligase TOM1)
- UBC
- UBC9 (E2 SUMO-conjugating protein UBC9)
- UBP3 (mRNA-binding ubiquitin-specific protease UBP3)
- ULP2 (SUMO protease ULP2)
- VAM6 (Vam6p)
- YCK3 (casein kinase YCK3)
- YPK3 (putative protein kinase YPK3)
- ZUO1 (zuotin)

Gene set: MIS1
